haltere
Drosophila melanogaster, FlyBase phenotype annotations (phenotypic class, or the anatomical structure affected)

Paired dorsal 'appendage' of the adult mesothoracic segment. It is a freely movable, capitate stalk. It develops from the dorsal mesothoracic disc. It is used for flight balance.

Identifier: FBbt:00004783
Parent terms: is a appendage; is a ventral ectoderm derivative; part of adult metathoracic segment; part of adult external thorax
Child terms with annotated genes: haltere sensillum (2); capitellum (9); haltere pedicel (3); scabellum (1); haltere anterior compartment (1); haltere posterior compartment (1)

Genes whose perturbation gives this phenotype (54):
- 18w (18 wheeler): 18w<Δ1-82> PMID:7600965; 18w<Δ7-35> PMID:7600965
- abd-A (abdominal A): abd-A<Hab-1> PMID:1677904; abd-A<Uab-HH1> PMID:12397101; abd-A<Hab-1> PMID:7909957; 1 more
- ap (apterous): ap<DG6> PMID:26468882; ap<P44> PMID:1524829; ap<P22> PMID:1524829; 8 more
- ash1 (absent, small, or homeotic discs 1): ash1<1> PMID:2497049; ash1<1>; ash1<10> PMID:18923078
- ash2 (absent, small, or homeotic discs 2): ash2<13> PMID:8889525; ash2<4> PMID:8889525; ash2<16> PMID:8889525; 7 more
- Asx (Additional sex combs): Asx<P1> PMID:10394912
- brm (brahma): brm<K804R.Tag:HA> PMID:9475737
- cos (costa): cos<7> PMID:3596008
- crc (cryptocephal): crc<1> PMID:10924469
- D (Dichaete): D<1rv30>
- dpp (decapentaplegic): dpp<hr27> PMID:6804094; dpp<d5> PMID:2120113; dpp<d28> PMID:2120113; 2 more
- Dsp1 (Dorsal switch protein 1): Dsp1<1> PMID:11139505
- E(z) (Enhancer of zeste): E(z)<Trm> PMID:11729158
- E-3a (Enhancer on chromosome 3-complementation group a): E-3a<unspecified> PMID:15998720
- elA (elbow A): elA<24> PMID:9175495
- emc (extra macrochaetae): emc<1> (somatic clone) PMID:8562423
- ftz (fushi tarazu): ftz<αTub84B.PA> PMID:14654217; ftz<Δ257-316.αTub84B> PMID:14654217; ftz<Rpl> PMID:6430569; 5 more
- hb (hunchback): hb<D1> PMID:2849517; hb<D1> PMID:3100363
- heca (headcase): heca<97> PMID:8575315; heca<43> PMID:8575315; heca<117> PMID:8575315; 1 more
- hh (hedgehog): hh<Mrt> (distal) PMID:7867491
- hl (halteroptera): hl<1>
- hpo (hippo): hpo<KC202> PMID:14502294
- hry (hairy): hry<41> PMID:17246301; hry<1> PMID:17246301
- hyd (hyperplastic discs): hyd<1> (heat sensitive) PMID:402295
- kuz (kuzbanian): kuz<k01405> PMID:9428413
- MED31 (Mediator complex subunit 31): MED31<1> (maternal effect) PMID:18083158
- mirr (mirror): mirr<P1> (maternal effect) PMID:9136934
- mor (moira): mor<2> (somatic clone) PMID:9256357; mor<1> (somatic clone) PMID:9256357; mor<4> (somatic clone) PMID:9256357; 1 more
- mwg (micro-wing): mwg<1>
- mys (myospheroid): mys<11> (somatic clone) PMID:2340808; mys<10> (somatic clone) PMID:2340808
- nub (nubbin): nub<2> PMID:9326622; nub<1> PMID:9326622
- Pc (Polycomb): Pc<15> (ectopic) PMID:16510782; Pc<1> (ectopic) PMID:15749019; Pc<3> (ectopic) PMID:17916346; 2 more
- ph-p (polyhomeotic proximal): ph-p<40> (ectopic)
- Pka-C1 (Protein kinase, cAMP-dependent, catalytic subunit 1): Pka-C1<Cos-9> PMID:3596008; Pka-C1<Cos-8> PMID:3596008; Pka-C1<H2> PMID:7867063; 2 more
- Pka-R2 (Protein kinase, cAMP-dependent, regulatory subunit type 2): Pka-R2<Cos-A1> PMID:3596008
- Polr2A (RNA polymerase II subunit A): Polr2A<Ubl> PMID:3929014
- rk (rickets): rk<cyl>
- rn (rotund): rn<23> PMID:2496007; rn<16> PMID:2496007; rn<10> PMID:2496007; 5 more
- sav (salvador): sav<shrp-3> (somatic clone) PMID:12421711; sav<3> (somatic clone) PMID:12202036
- Scr (Sex combs reduced): Scr<C1> (somatic clone) PMID:6961417
- sd (scalloped): sd<ry+> PMID:2981758; sd<UCI>; sd<58d> PMID:12001068
- slmb (supernumerary limbs): slmb<1> PMID:9461217; slmb<1> (ectopic) PMID:9461217; slmb<00295> PMID:9461217; 1 more
- sna (snail): sna<5> PMID:17246230; sna<3> PMID:17246230; sna<6> PMID:17246230; 3 more
- stg (string): stg<4> PMID:9409832; stg<S114302b> PMID:9409832; stg<S096705b> PMID:9409832; 1 more
- Su(H) (Suppressor of Hairless): Su(H)<3>; Su(H)<7>
- trx (trithorax): trx<Z16> PMID:10224264; trx<E3> PMID:10224264; trx<1> PMID:18923078; 6 more
- tsh (teashirt): tsh<A3-2-66>; tsh<ae-l> PMID:10382289; tsh<51>; 1 more
- ttr (tetrapter): ttr<1>
- Ubx (Ultrabithorax): Ubx<bxd-DB6>; Ubx<bxd-100>; Ubx<bxd-100> PMID:3938360; 123 more
- upd3 (unpaired 3): upd3<d232a> PMID:25245869
- Utx (Utx histone demethylase): Utx<Δ> PMID:23900545
- vg (vestigial): vg<78f2>; vg<81l26>; vg<78b3>; 82 more
- wg (wingless): wg<1> PMID:9338778; wg<1>; wg<l-17> PMID:9338778; 2 more
- yki (yorkie): yki<S168A.αTub84B> (somatic clone) PMID:17889654

Further genes annotated to more specific terms (5):
MED19, Polr2I, Dipr, en, Polr2B
